Compound: Neflamapimod
Species: Homo sapiens
Database: Probes & Drugs

Targets (32):
- ABL1 (ABL proto-oncogene 1, non-receptor tyrosine kinase): biochemical pActivity 5.82
- ABL2 (ABL proto-oncogene 2, non-receptor tyrosine kinase): biochemical pActivity 5.72
- ADORA3 (adenosine A3 receptor): cellular pActivity 5.2
- ADRA2A (adrenoceptor alpha 2A): cellular pActivity 4.68
- ADRA2B (adrenoceptor alpha 2B): cellular pActivity 4.67
- BLK (BLK proto-oncogene, Src family tyrosine kinase): biochemical pActivity 5.51
- CSF1R (colony stimulating factor 1 receptor): biochemical pActivity 5.58
- DDR1 (discoidin domain receptor tyrosine kinase 1): biochemical pActivity 5.96
- EPHA1 (EPH receptor A1): biochemical pActivity 5.33
- EPHA2 (EPH receptor A2): biochemical pActivity 5.68
- EPHA4 (EPH receptor A4): biochemical pActivity 5.0
- EPHA5 (EPH receptor A5): biochemical pActivity 5.72
- EPHA8 (EPH receptor A8): biochemical pActivity 5.51
- EPHB1 (EPH receptor B1): biochemical pActivity 5.5
- EPHB4 (EPH receptor B4): biochemical pActivity 6.0
- FGR (FGR proto-oncogene, Src family tyrosine kinase): biochemical pActivity 5.89
- FRK (fyn related Src family tyrosine kinase): biochemical pActivity 5.48
- FYN (FYN proto-oncogene, Src family tyrosine kinase): biochemical pActivity 5.68
- HCK (HCK proto-oncogene, Src family tyrosine kinase): biochemical pActivity 5.0
- LCK (LCK proto-oncogene, Src family tyrosine kinase): biochemical pActivity 5.34
- LYN (LYN proto-oncogene, Src family tyrosine kinase): biochemical pActivity 5.77
- MAPK11 (mitogen-activated protein kinase 11): inhibitor; biochemical pActivity 6.66
- MAPK12 (mitogen-activated protein kinase 12): inhibitor
- MAPK13 (mitogen-activated protein kinase 13): biochemical pActivity 8.0; cellular pActivity 6.82
- MAPK14 (mitogen-activated protein kinase 14): inhibitor; biochemical pActivity 8.0; cellular pActivity 7.32; drug target
- PDGFRA (platelet derived growth factor receptor alpha): biochemical pActivity 5.06
- PDGFRB (platelet derived growth factor receptor beta): biochemical pActivity 5.08
- ROS1 (ROS proto-oncogene 1, receptor tyrosine kinase): biochemical pActivity 6.4
- SLC6A2 (solute carrier family 6 member 2): cellular pActivity 4.69
- SLC6A3 (solute carrier family 6 member 3): cellular pActivity 5.14
- SRC (SRC proto-oncogene, non-receptor tyrosine kinase): biochemical pActivity 5.26
- YES1 (YES proto-oncogene 1, Src family tyrosine kinase): biochemical pActivity 5.8
